# purine-specific mismatch base pair DNA N-glycosylase activity

Organism: Mus musculus
Source: Gene Ontology annotations
Aspect: molecular function
Evidence codes: IBA biological aspect of ancestor; IEA electronic annotation; ISO sequence orthology; ISS sequence or structural similarity

Catalysis of the removal of purines present in mismatches, especially opposite oxidized purines, by cleaving the N-C1' glycosidic bond between the target damaged DNA base and the deoxyribose sugar. The reaction releases a free base and leaves an apurinic (AP) site.

Genes annotated directly (2):
- Pcna (proliferating cell nuclear antigen): enables, IEA; ISO
- Mutyh (mutY DNA glycosylase): enables, IEA; ISS; IBA; ISO

Identifier: GO:0000701
Parent terms: is a mismatch base pair DNA N-glycosylase activity
